GOBP_ACTIN_CROSSLINK_FORMATION
Homo sapiens, MSigDB 2026.2.Hs, GO biological process

actin crosslink formation

Exact source: GO:0051764

Members (14):
AIF1, BAIAP2, BAIAP2L1, BAIAP2L2, DPYSL3, EFHD2, EPS8, FLNA, GAS2, GAS2L1, GAS2L2, GAS2L3, LCP1, MARCKS
